Organism: Rattus norvegicus
Source: Gene Ontology annotations
Aspect: biological process
Evidence codes: IBA biological aspect of ancestor; IDA direct assay; IEA electronic annotation; IMP mutant phenotype; ISO sequence orthology; ISS sequence or structural similarity

Genes annotated directly (9):
- Coro2b (coronin 2B): acts upstream of or within, ISO | involved in, IBA
- Cttn (cortactin): involved in, IMP PMID:18768925; IBA
- Itga2 (integrin subunit alpha 2): involved in, IMP PMID:15591055
- Pdpk1 (3-phosphoinositide dependent protein kinase-1): involved in, IMP PMID:14585963
- Ptk2b (protein tyrosine kinase 2 beta): involved in, IMP PMID:14585963
- Sorbs1 (sorbin and SH3 domain containing 1): involved in, ISS; ISO
- Tesk2 (testis associated actin remodelling kinase 2): involved in, IMP PMID:11418599
- Thy1 (Thy-1 cell surface antigen): involved in, IDA PMID:15093746
- Tspan11 (tetraspanin 11): involved in, ISS; IEA; ISO

Genes annotated directly: acts upstream of or within, ISO (8):
Ajuba, Arhgap6, Bcl2, Cgnl1, Dlc1, Pxn, Rhpn1, Ston1

Genes annotated directly: involved in, ISO (8):
- Pip5k1a (phosphatidylinositol-4-phosphate 5-kinase, type 1, alpha)
- Thsd1 (thrombospondin type 1 domain containing 1)
- Taok2 (TAO kinase 2)
- Actn1 (actinin, alpha 1)
- Ptprk (protein tyrosine phosphatase, receptor type, K)
- Rhod (ras homolog family member D)
- Bcr (BCR activator of RhoGEF and GTPase)
- Src (SRC proto-oncogene, non-receptor tyrosine kinase)

Genes annotated directly: involved in, IEA; ISO (7):
- Actn2 (actinin alpha 2)
- Actn3 (actinin alpha 3)
- Cdh11 (cadherin 11)
- Fermt2 (FERM domain containing kindlin 2)
- Peak1 (pseudopodium-enriched atypical kinase 1)
- Rcc2 (regulator of chromosome condensation 2)
- Whamm (WASP homolog associated with actin, golgi membranes and microtubules)

GO term: focal adhesion assembly
The aggregation and bonding together of a set of components to form a focal adhesion, a complex of intracellular signaling and structural proteins that provides a structural link between the internal actin cytoskeleton and the ECM, and also function as a locus of signal transduction activity.
Identifier: GO:0048041
Parent terms: is a cell-substrate junction assembly; part of cell-matrix adhesion
